Organism: Mus musculus
Source: miEAA, GO Annotations indirect mature

microRNAs (60):
mmu-miR-425-5p, mmu-let-7b-5p, mmu-miR-344e-3p, mmu-miR-3087-3p, mmu-miR-141-3p, mmu-miR-669m-3p, mmu-miR-532-5p, mmu-miR-340-5p, mmu-miR-466p-3p, mmu-miR-31-5p, mmu-miR-3071-5p, mmu-miR-466j, mmu-miR-466k, mmu-miR-370-3p, mmu-miR-669i, mmu-miR-669f-3p, mmu-miR-466e-3p, mmu-miR-466a-3p, mmu-miR-466c-3p, mmu-miR-203-3p, mmu-miR-9-5p, mmu-miR-20a-5p, mmu-miR-17-5p, mmu-miR-466i-5p, mmu-miR-669j,
mmu-miR-30e-5p, mmu-miR-362-5p, mmu-miR-7b-5p, mmu-miR-19b-3p, mmu-miR-466d-3p, mmu-miR-466m-5p, mmu-miR-467g, mmu-miR-106b-5p, mmu-miR-1b-5p, mmu-miR-466n-5p, mmu-miR-466h-5p, mmu-miR-136-5p, mmu-miR-466l-5p, mmu-miR-200b-3p, mmu-miR-106a-5p, mmu-miR-448-3p, mmu-miR-301b-3p, mmu-miR-93-5p, mmu-miR-200c-3p, mmu-miR-511-5p, mmu-miR-297a-5p, mmu-miR-466d-5p, mmu-miR-466m-3p, mmu-miR-466o-3p, mmu-miR-150-5p,
mmu-miR-466b-3p, mmu-miR-669m-5p, mmu-miR-124-3p, mmu-miR-324-3p, mmu-miR-451a, mmu-miR-489-3p, mmu-miR-410-3p, mmu-miR-466n-3p, mmu-miR-297b-3p, mmu-miR-344d-3p

microRNA set: transmembrane receptor protein serine/threonine kinase signaling pathway (GO:0007178)
